Relations of Homo sapiens PRAC1 in MSigDB transcription factor motif sets, through Pathway Commons

PRAC1 has its expression controlled by ELK1; MAZ; NR6A1.